# rno-miR-204-3p

Organism: Rattus norvegicus
Source: miRDB v6.0
Method: targets predicted by MirTarget, scored from 50 to 100; a score above 80 is most likely real

Predicted targets, score 80 to 90 (52):
- Cdc16 (cell division cycle 16)
- Phf2 (PHD finger protein 2)
- Nkapd1 (NKAP domain containing 1)
- Me1 (malic enzyme 1)
- Vps26c (VPS26 endosomal protein sorting factor C)
- Padi1 (peptidyl arginine deiminase 1)
- Srrm2 (serine/arginine repetitive matrix 2)
- Desi1 (desumoylating isopeptidase 1)
- Tafa5 (TAFA chemokine like family member 5)
- Nr3c1 (nuclear receptor subfamily 3, group C, member 1)
- Gimap9 (GTPase, IMAP family member 9)
- Abcf3 (ATP binding cassette subfamily F member 3)
- Otub1 (OTU deubiquitinase, ubiquitin aldehyde binding 1)
- Palm (paralemmin)
- Nkx3-1 (NK3 homeobox 1)
- Fn1 (fibronectin 1)
- Fcer1g (Fc epsilon receptor Ig)
- Meox1 (mesenchyme homeobox 1)
- Syne3 (spectrin repeat containing, nuclear envelope family member 3)
- Trim27 (tripartite motif-containing 27)
- Rab6b (RAB6B, member RAS oncogene family)
- Timp3 (TIMP metallopeptidase inhibitor 3)
- Ifit1 (interferon-induced protein with tetratricopeptide repeats 1)
- Inava (innate immunity activator)
- Gpr37l1 (G protein-coupled receptor 37-like 1)
- Cpeb1 (cytoplasmic polyadenylation element binding protein 1)
- Pear1 (platelet endothelial aggregation receptor 1)
- Slc6a5 (solute carrier family 6 member 5)
- Mtmr1 (myotubularin related protein 1)
- Fam163a (family with sequence similarity 163, member A)
- Unc119b (unc-119 lipid binding chaperone B)
- Homer1 (homer scaffold protein 1)
- Eif2ak2 (eukaryotic translation initiation factor 2-alpha kinase 2)
- Srpk2 (SRSF protein kinase 2)
- Rhoxl (reproductive homeobox like)
- Rcor1 (REST corepressor 1)
- Pgm3 (phosphoglucomutase 3)
- Alkbh6 (Alkbh6 nucleotide demethylase)
- Metap1 (methionyl aminopeptidase 1)
- Slc22a17 (solute carrier family 22, member 17)
- Atp1b4 (ATPase Na+/K+ transporting family member beta 4)
- Fktn (fukutin)
- Eef1akmt1 (EEF1A lysine methyltransferase 1)
- Rab5b (RAB5B, member RAS oncogene family)
- Lyn (LYN proto-oncogene, Src family tyrosine kinase)
- Vstm4 (V-set and transmembrane domain containing 4)
- Ptges3 (prostaglandin E synthase 3)
- Lmo2 (LIM domain only 2)
- Zbtb20 (zinc finger and BTB domain containing 20)
- C8h11orf87 (similar to human chromosome 11 open reading frame 87)
- Sfrp1 (secreted frizzled-related protein 1)
- Ptprt (protein tyrosine phosphatase, receptor type, T)

Predicted targets, score 90 to 100 (18):
- Aff4 (ALF transcription elongation factor 4)
- Antxr1 (ANTXR cell adhesion molecule 1)
- Appbp2 (amyloid beta precursor protein binding protein 2)
- Bmx (BMX non-receptor tyrosine kinase)
- Cxcr4 (C-X-C motif chemokine receptor 4)
- Ednra (endothelin receptor type A)
- Fam117b (family with sequence similarity 117, member B)
- Gabra5 (gamma-aminobutyric acid type A receptor subunit alpha 5)
- Ggt7 (gamma-glutamyltransferase 7)
- Irak1bp1 (interleukin-1 receptor-associated kinase 1 binding protein 1)
- Lect2 (leukocyte cell-derived chemotaxin 2)
- Nampt (nicotinamide phosphoribosyltransferase)
- Plagl1 (PLAG1 like zinc finger 1)
- Prkra (protein activator of interferon induced protein kinase EIF2AK2)
- Rab28 (RAB28, member RAS oncogene family)
- Slc5a3 (solute carrier family 5 member 3)
- Sycp1 (synaptonemal complex protein 1)
- Zfp36l1 (zinc finger protein 36, C3H type-like 1)
